Organism: Homo sapiens
Source: ChEA3 tissue library, other lower GI
Content: genes co-expressed with the factor in samples of this tissue

Co-expressed genes (300):
ZNF831, CALHM6, GPR65, IL2RA, TRAC, SIGLEC6, LYZ, PARGP1, BTG1P1, RP11-146B14.1, RP11-206L10.8, RP11-495P10.10, PPP1R2, KCNJ10, RRN3P2, CRHBP, HSD3B1, RP11-756A22.7, PIK3R6, CD101, HNRNPA1P17, TRGV4, IMPA1P1, RP11-433C9.3, CD48,
RPL23AP1, CTC-250P20.2, RP11-69H7.2, ANTXRLP1, RP11-100G15.12, BMS1P2, NBPF4, RP11-481L19.2, SEC16B, RP11-128B16.5, FUT4, AC025263.3, ZNF705EP, PKD1L3, AC130709.1, ATXN3L, TRGV3, OR5BK1P, MALL, AC096579.13, API5P2, RP11-15B24.3, SLC25A24P1, AKR1C8, LILRP2,
LRRC77P, HCG27, RP11-64D22.5, RBBP4P2, NBPF6, RP11-453E17.3, ENPP7P4, BMS1P7, RP11-481L19.3, RP11-440I14.4, PHB1P8, CTD-2547E10.6, HMGN2P28, MRPS6P2, TRBV27, TRGV5, ANTXRL, CEACAM20, PPP1R2P1, TMEM238L, RP11-50E11.2, MOXD2P, FMO2, NBPF5P, TRGV1,
RP11-303G3.6, RP11-885B4.2, CD99P1, PDZK1P1, RP11-84A14.6, PTMAP4, C5orf67, TRBV11-1, RP11-403I13.9, SPTLC1P1, ENPP7P3, XX-FW81066F1.2, DEFB109B, BP-2171C21.2, RBMY2TP, NBPF7P, OOSP1, ENPP7P2, TMEM247, LDHAL6B, PGBD4P3, IGKC, HSFY2, ST3GAL1P1, RP11-586K12.13,
GS1-600G8.4, GPR79P, AP002884.2, CCDC196, KRT89P, UBE2L2, RP11-83J16.3, RP11-382B18.5, BMS1P3, RP11-1223D19.2, AP1B1P1, ENPP7P7, ZBTB32, SNX18P26, AC007228.8, OR8B1P, AC010547.9, CTXN2, ALPP, SULT1A3, CPLX3, VENTXP6, CYP4F23P, IL21, AC010642.2,
RP11-690I21.3, RP11-403I13.4, RP11-141C7.5, AC007283.4, CDRT15, PFN1P3, RP11-23J9.6, HMGN2P47, RP3-465N24.5, DEFB109D, RNY4P13, CH17-478G19.2, RP5-1059H15.1, FAM187B2P, AC073464.7, HNRNPA1P7, SMURF2P1, RP11-123K3.4, RP11-345F18.1, RP11-55J15.2, SASH3, IFNWP19, OR5BT1P, RP11-77K12.5, RP11-343C2.9,
UBE2L4, RP11-141C7.2, HNRNPA1P9, RP11-262H14.11, RBMY2EP, NIPA2P1, BMS1P21, MGAM2, CCDC179, RP11-157L3.6, AC027682.1, RP11-12A20.11, SIGLEC17P, FAM74A3, UOX, RP11-369J21.13, MYH1, RP1-172N19.1, RP11-848G14.2, C3orf85, SLC6A21P, PRSS51, OR10Y1P, HMGN2P20, IL36RN,
RPL23AP18, RP11-23J9.7, RP5-937E21.8, XXBAC-BPG181B23.6, GLUD1P6, AC243587.1, HMGN2P5, SLC25A24P2, HCG22, RP11-508N22.9, RP11-576N17.3, AC114737.3, PFN1P9, KDM4E, AC144568.4, PCBP2P1, ABCB1, TRBV11-3, ACKR5, RP11-741G21.1, AF011889.5, PFN1P4, RP11-402G3.5, RPS21P4, PAGE5,
RP11-505K9.4, ESRRAP2, RP11-474N8.9, ZBTB45P1, RP5-875O13.7, AC090958.5, OR2A1, RP11-236F9.2, AC093724.2, RP13-210D15.9, DDN, LY6L, CTD-2134P3.2, OR5BA1P, RP11-550I24.3, SMIM35, FADS2B, FOXD3, FAM25A, ZP3RP, RP11-250H24.2, NLRP3P1, RP11-478C6.2, HNRNPA1P62, NME2P1,
CALR4P, ACSM4, FAM238A, MT1CP, MYADML2, PDXDC1, RP11-392E22.5, AC005779.2, RP4-614O4.11, TRGV8, RP11-214K3.25, DNMT3L, RPL23AP51, RTL1, STRIP1, PARP4P3, RP11-495P10.9, RP11-536C10.20, PTCHD3P1, IGKJ2, RPSAP41, SERPINA15P, PRAC2, AP005242.1, GOLGA8M,
SVIL2P, CTD-2313N18.7, HMGN2P27, YTHDF3, TRGV2, NFATC3, RP11-454P7.3, RBBP4P1, CHRNB2, FLVCR2, CTC-295J13.3, CTC-479C5.6, FAM27B, FBP2, OR8T1P, PPP2R2D, RP11-529I21.2, AC213203.1, HMGN2P35, OR52H2P, RP11-295P9.13, XKR7, RP11-58C22.1, OR2A42, SNX18P2,
RP11-1305N21.3, MED28P7, ACTN3, NUP210P3, HNRNPA1P33, AP003419.11, RP11-212P7.1, HNRNPA3P7, FAM25G, FAM91A3P, SMIM31, IGHE, KRT18P63, TLX1, RP5-875O13.6, RPL23AP11, CYP4F25P, IL9R, RP11-1281K21.2, BMS1P1, DEFB131A, MT1DP, PXT1, RP11-96C23.11, H3C13

Transcription factor: SP140 (SP140 nuclear body protein)
